Organism: Homo sapiens
Source: Enrichr library DSigDB
Set type: genes related to a drug: targets, kinase assay hits, perturbation signatures and literature links
Resource: http://tanlab.ucdenver.edu/DSigDB/DSigDBv1.0/

Genes (25):
AKAP9, AR, ATAD5, ATXN2, CAPRIN1, CCAR1, CCL2, CCL3, CCL4, CCL5, CXCL8, CYP19A1, ESR1, HIF1A, IL6R, MAPK14, MAPT, MTOR, NR1H4, NR3C1, PARP1, STK33, TDP1, VDR, VEGFA

Gene set: EMETINE CTD 00005892
